Organism: Xenopus laevis
Source: Alliance of Genome Resources disease annotations
Evidence codes: IEA electronic annotation

Associated genes (2):
- smarca4.S (SWI/SNF related BAF chromatin remodeling complex subunit ATPase 4 S homeolog): implicated via orthology, IEA based on SMARCA4 (Hsa)
- smarca4.L (SWI/SNF related BAF chromatin remodeling complex subunit ATPase 4 L homeolog): implicated via orthology, IEA based on SMARCA4 (Hsa)

Disease: rhabdoid tumor predisposition syndrome 2
A rhabdoid tumor predisposition syndrome that has material basis in heterozygous germline mutation in the SMARCA4 gene on chromosome 19p13.
Identifier: DOID:0060997
Synonyms: RTPS2
Parent terms: is a rhabdoid tumor predisposition syndrome
